microRNA set: anterior compartment pattern formation (GO:0007387)
Species: Homo sapiens
Database: miEAA, GO Annotations indirect mature

microRNAs (13):
- hsa-let-7c-5p
- hsa-miR-144-3p
- hsa-miR-181a-5p
- hsa-miR-181b-5p
- hsa-miR-26b-5p
- hsa-miR-320a-3p
- hsa-miR-33a-3p
- hsa-miR-495-3p
- hsa-miR-497-5p
- hsa-miR-615-3p
- hsa-miR-760
- hsa-miR-93-5p
- hsa-miR-98-5p
